Set: glycogen storage disease iv
Species: Homo sapiens
Database: Harmonizome dataset DISEASES Text-mining Gene-Disease Association Evidence Scores
Description: OMIM mapping confirmed by DO. [SN]. (Human Disease Ontology, DOID_2750)
Set type: disease
Association: gene-disease associations from automated text-mining of biomedical literature
Measurement: association by text-mining

Genes (22):
GBE1, RBCK1, PFKM, PRKAG2, MYOT, AMPD1, NHLRC1, G6PC1, SLC37A4, PYGB, PYGL, PYGM, RYBP, LAMP2, LDB3, ROBO2, GAA, HTR1F, TPM1, POU1F1, GBA1, ROBO1
